Organism: Homo sapiens
Source: Harmonizome dataset COSMIC Cell Line Gene Mutation Profiles
Set type: cell line
Association: gene-cell line associations by mutation of gene in cell line
Measurement: gene mutation by data aggregation

Genes (308):
A2M, AASS, ABCB5, ABCD3, ABHD1, ABTB3, ACAP2, ADAM15, ADI1, AHRR, AK7, AKR1B1, AKR1B10, AKR1B15, ALDH1B1, AMOTL1, ANK2, ANKRD20A4P, ANKRD36C, ANKS1B, ANTXR1, AP5Z1, APAF1, APOB, ARHGAP5,
ARMCX2, ARPC5L, ATP10A, ATP1A1, ATP9B, ATRX, BAHCC1, BGN, BIRC8, BLM, BPIFB2, CA4, CACNA1E, CAP1, CAPN3, CBLB, CCDC136, CCDC30, CCDC50, CCDC88A, CD163, CD68, CD70, CDH18, CENPF,
CLASP1, CLCN4, CMYA5, CNGA1, CNTN6, COL11A1, COL19A1, COL3A1, COL4A2, COL4A4, COL6A3, COL6A6, CPT1C, CRAMP1, CSNK1A1L, CTCFL, CTHRC1, CTNND2, CYB5D2, CYP27B1, CYP3A43, DCAF4L2, DDX11, DEFB115, DGKZ,
DLGAP2, DNAH5, DNAH9, DNAJC11, DNMT3A, DPY19L2, DPYSL4, DTX2, DYNC2I1, EFEMP1, ELOVL1, ELOVL3, EPPK1, ESCO2, EVC, F13A1, FAM170B, FAM199X, FAM204A, FAM90A20, FAM9C, FAN1, FAT2, FCRL3, FURIN,
GALNT13, GCC1, GGT2P, GHR, GJD4, GK, GOLIM4, GPRIN3, GTPBP3, GUSB, HCN1, HEATR1, HGS, HNRNPCL1, HOXD11, HS3ST3A1, IAPP, IFIH1, IFT122, IFT140, IFT38, IFT70A, IL12B, IL17A, INPP5F,
ISLR2, ITGA8, ITGB5, KCNB1, KCNH8, KCNJ12, KCNK17, KDR, KIAA1671, KIF1A, KIF4B, KLHL12, KLHL25, KMT5C, KRAS, LAMA5, LRP11, LRP2, LRRC14B, LTBP1, MAN1B1, MARCHF8, MBD4, MC2R, MCOLN2,
MERTK, MPP4, MUC17, MUC5AC, MUC5B, MYO18A, MYO1C, MYO5A, N4BP2L2, NACA, NAPRT, NBAS, NME7, NPEPL1, NPY4R, NTRK3, OLFM4, OPN3, OR1N1, OR4A13P, OR56A4, OR9A4, ORAI3, OSTN, OTOA,
OTOP3, P2RY13, PAX4, PBRM1, PCDHA6, PCDHB5, PCDHB7, PCDHGA5, PCLO, PCP4, PDIA2, PGLYRP2, PHF21A, PHF3, PITPNM1, PLA2R1, PLAGL1, PLEC, PLEKHH1, PLSCR5, PPP4R3B, PRAMEF7, PRG4, PRKAG3, PRKG2,
PRPS1L1, PRR14L, PRRC2A, PRSS38, PSG1, PTCHD3, PTEN, PTK2B, PTPN14, PTPRC, PTPRK, PTPRZ1, PXDNL, RASGEF1B, RAX, RBM10, RBM19, REPIN1, RFX6, RFX7, RGS20, RNF123, RNF14, RNF168, ROBO1,
RP1L1, RPAP1, RPN2, RXFP2, RYR1, RYR2, SAC3D1, SCGB1D4, SCIN, SDCBP2, SDK2, SEC14L4, SEC16A, SEL1L3, SERPINA3, SERPINB13, SERTAD3, SGSM1, SH2D3A, SLC17A6, SLC17A8, SLC1A4, SLC26A3, SLC45A2, SLC4A5,
SLIRP, SP3, SRD5A1, STON1, STON1-GTF2A1L, STX6, SULT6B1, SUSD2, SUZ12, TAF4, TBX20, TBX22, TEPSIN, TGFBRAP1, THBS3, TIAM1, TLR4, TMEM132D, TMEM135, TMEM184C, TMEM201, TMEM39B, TP53, TRAPPC3L, TRMT6,
TRPM1, TSGA10IP, TSSK4, TTC14, TTN, TUFT1, UBR2, UGDH, UGT2B11, USH2A, USP21, VPS50, VWC2, WASF3, WDFY4, WDR17, WHRN, XYLT1, ZBTB46, ZCCHC2, ZCCHC7, ZFHX4, ZNF385D, ZNF407, ZNF442,
ZNF71, ZNF786, ZNF812P, ZNF831, ZNF84, ZNF852, ZNF875, ZPBP2

Gene list: NCI-H2444
disease: non-small cell lung cancer (Cell Line Ontology, CLO_0008076)
